# translation reinitiation

Organism: Canis lupus familiaris
Source: Gene Ontology annotations
Aspect: biological process
Evidence codes: IBA biological aspect of ancestor; IEA electronic annotation

A gene-specific translational control mechanism where the small ribosomal subunit remains attached to the mRNA following termination of translation, then resumes scanning on the same mRNA molecule and initiates again at a downstream start site. Reinitiation depends on de novo recruitment of the ternary complex that is required to recognize the next AUG codon.

Genes annotated directly: involved in, IBA; IEA (4):
DENR, EIF3A, LOC487150, MCTS1

Identifier: GO:0002188
Parent terms: is a cytoplasmic translational initiation
